Organism: Rattus norvegicus
Source: Reactome, Enrichment Map gene sets
Note: members projected from human orthologs

Genes (15):
Arrb2, Clta, Prkca, Wnt5a, Ap2a1, Prkcg, Ap2a2, Ap2m1, Ap2s1, Dvl2, Prkcb, Fzd4, Cltc, Ap2b1, Cltb

Pathway: WNT5A-dependent internalization of FZD4
Identifier: R-RNO-5099900.1
